CHD1 (chromodomain helicase DNA binding protein 1)
Homo sapiens, TransmiR v3, ChIP-seq

Level 1: binding at a predicted promoter (209):
hsa-mir-625, hsa-mir-604, hsa-mir-2355, hsa-mir-6816, hsa-mir-3614, hsa-mir-6740, hsa-mir-6853, hsa-mir-4782, hsa-mir-33a, hsa-let-7g, hsa-mir-6738, hsa-mir-302d, hsa-mir-4442, hsa-mir-6724-4, hsa-mir-6799, hsa-mir-3912, hsa-mir-10396b, hsa-mir-1302-3, hsa-mir-6129, hsa-mir-6724-2, hsa-mir-15a, hsa-mir-3926-1, hsa-mir-129-2, hsa-mir-4297, hsa-mir-92a-1,
hsa-mir-6721, hsa-mir-185, hsa-mir-33b, hsa-mir-5699, hsa-mir-4742, hsa-mir-204, hsa-mir-6852, hsa-mir-3658, hsa-mir-670, hsa-mir-1231, hsa-mir-365a, hsa-mir-3133, hsa-mir-3661, hsa-mir-8063, hsa-mir-3650, hsa-mir-4763, hsa-mir-3619, hsa-mir-887, hsa-mir-30a, hsa-mir-3115, hsa-mir-142, hsa-mir-12136, hsa-mir-3613, hsa-mir-6800, hsa-mir-4714,
hsa-mir-27a, hsa-mir-1282, hsa-mir-3671, hsa-mir-617, hsa-mir-1281, hsa-mir-9718, hsa-mir-6821, hsa-mir-7111, hsa-mir-548c, hsa-mir-151a, hsa-mir-7845, hsa-mir-548v, hsa-mir-6858, hsa-mir-6787, hsa-mir-4515, hsa-mir-1243, hsa-mir-3918, hsa-mir-3188, hsa-mir-4799, hsa-mir-3138, hsa-mir-1234, hsa-mir-1184-1, hsa-mir-6090, hsa-mir-10393, hsa-mir-4517,
hsa-mir-4681, hsa-mir-6724-3, hsa-mir-3610, hsa-mir-6819, hsa-mir-6869, hsa-mir-7112, hsa-mir-4775, hsa-mir-548aa-2, hsa-mir-130a, hsa-mir-3618, hsa-mir-1183, hsa-mir-1469, hsa-mir-6764, hsa-mir-551b, hsa-mir-938, hsa-mir-101-1, hsa-mir-4439, hsa-mir-2909, hsa-mir-4804, hsa-mir-8078, hsa-mir-10397, hsa-mir-616, hsa-mir-6889, hsa-mir-3153, hsa-mir-1296,
hsa-mir-302c, hsa-mir-4668, hsa-mir-1302-10, hsa-mir-6529, hsa-mir-15b, hsa-mir-8082, hsa-mir-3180-3, hsa-mir-3173, hsa-mir-16-2, hsa-mir-5693, hsa-mir-4728, hsa-mir-7-1, hsa-mir-4796, hsa-mir-4688, hsa-mir-6825, hsa-mir-1244-2, hsa-mir-302a, hsa-mir-548t, hsa-let-7b, hsa-mir-3128, hsa-mir-663a, hsa-mir-2116, hsa-mir-3161, hsa-mir-613, hsa-mir-1228,
hsa-mir-24-2, hsa-mir-548h-3, hsa-mir-550a-2, hsa-mir-6724-1, hsa-mir-18a, hsa-mir-10399, hsa-mir-4785, hsa-mir-6832, hsa-mir-4657, hsa-mir-17, hsa-mir-8072, hsa-mir-9898, hsa-mir-3679, hsa-mir-193b, hsa-mir-19b-1, hsa-mir-6833, hsa-mir-26a-2, hsa-mir-6874, hsa-mir-644a, hsa-mir-4797, hsa-mir-3605, hsa-mir-612, hsa-mir-92b, hsa-mir-6835, hsa-mir-3648-1,
hsa-mir-6770-3, hsa-mir-4444-1, hsa-mir-7706, hsa-mir-10522, hsa-mir-2110, hsa-mir-16-1, hsa-mir-4753, hsa-mir-3678, hsa-mir-643, hsa-mir-1538, hsa-mir-4762, hsa-mir-10396a, hsa-mir-7976, hsa-mir-1843, hsa-mir-6777, hsa-mir-6808, hsa-mir-3143, hsa-mir-3125, hsa-mir-10401, hsa-mir-6742, hsa-mir-632, hsa-mir-4709, hsa-mir-5188, hsa-mir-3202-1, hsa-mir-4469,
hsa-mir-1180, hsa-mir-193a, hsa-mir-6849, hsa-mir-4512, hsa-mir-6720, hsa-mir-4745, hsa-mir-568, hsa-mir-6730, hsa-mir-3648-2, hsa-mir-1291, hsa-let-7a-3, hsa-mir-302b, hsa-mir-19a, hsa-mir-1306, hsa-mir-5191, hsa-mir-4520-2, hsa-mir-548s, hsa-mir-6870, hsa-mir-3198-2, hsa-mir-5703, hsa-mir-367, hsa-mir-618, hsa-mir-1288, hsa-mir-4669, hsa-mir-939,
hsa-mir-1244-1, hsa-mir-1303, hsa-mir-3126, hsa-mir-20a, hsa-mir-634, hsa-mir-922, hsa-mir-23a, hsa-mir-6510, hsa-mir-582

Level 2: binding at a promoter supported by high-throughput data (108):
- hsa-mir-198
- hsa-mir-744
- hsa-mir-27b
- hsa-mir-6791
- hsa-mir-6888
- hsa-mir-6769a
- hsa-mir-597
- hsa-mir-24-1
- hsa-mir-6879
- hsa-mir-30c-1
- hsa-mir-4749
- hsa-mir-6125
- hsa-mir-4793
- hsa-mir-31
- hsa-mir-3922
- hsa-mir-4684
- hsa-mir-558
- hsa-mir-6749
- hsa-mir-21
- hsa-mir-641
- hsa-mir-6824
- hsa-let-7f-1
- hsa-mir-3611
- hsa-mir-6892
- hsa-mir-186
- hsa-mir-6805
- hsa-mir-10b
- hsa-mir-6827
- hsa-mir-5009
- hsa-mir-6751
- hsa-mir-555
- hsa-mir-4755
- hsa-mir-30e
- hsa-mir-630
- hsa-mir-5094
- hsa-mir-636
- hsa-mir-107
- hsa-mir-766
- hsa-mir-4485
- hsa-mir-554
- hsa-mir-5047
- hsa-mir-578
- hsa-mir-6515
- hsa-mir-6755
- hsa-mir-1290
- hsa-mir-4422
- hsa-mir-196a-2
- hsa-mir-4695
- hsa-mir-590
- hsa-mir-3184
- hsa-mir-548e
- hsa-mir-1270
- hsa-let-7d
- hsa-mir-1292
- hsa-mir-6859-3
- hsa-mir-3175
- hsa-mir-6081
- hsa-mir-4779
- hsa-mir-4449
- hsa-mir-619
- hsa-mir-8085
- hsa-mir-3620
- hsa-mir-6501
- hsa-mir-4639
- hsa-mir-6750
- hsa-mir-423
- hsa-mir-765
- hsa-mir-4461
- hsa-mir-1255b-2
- hsa-mir-583
- hsa-mir-648
- hsa-mir-148b
- hsa-mir-5690
- hsa-mir-1304
- hsa-mir-7843
- hsa-mir-4676
- hsa-let-7i
- hsa-mir-23b
- hsa-mir-4803
- hsa-mir-6857
- hsa-mir-7106
- hsa-mir-614
- hsa-mir-6850
- hsa-mir-4646
- hsa-mir-6766
- hsa-mir-5088
- hsa-mir-138-1
- hsa-mir-1294
- hsa-mir-103a-2
- hsa-mir-210
- hsa-mir-4738
- hsa-mir-22
- hsa-mir-32
- hsa-let-7a-1
- hsa-mir-1913
- hsa-mir-3064
- hsa-mir-1248
- hsa-mir-4999
- hsa-mir-7705
- hsa-mir-3193
- hsa-mir-624
- hsa-mir-4470
- hsa-mir-4750
- hsa-mir-6782
- hsa-mir-3657
- hsa-mir-4700
- hsa-mir-6876
- hsa-mir-4651
